PHF10 (Homo sapiens): relations recorded in curated interaction databases

PHF10 interacts with ACTB (BioGRID) [PMID 35271311]; ACTL6A (IntAct/BioGRID) [PMID 24981860, 35271311, 35831314]; APEX1 (BioGRID) [PMID 34079125]; APLP1 (IntAct/BioGRID/HPRD) [PMID 16169070]; APP (IntAct) [PMID 32814053]; ARGLU1 (IntAct) [PMID 30698747]; ARID1A (BioGRID) [PMID 22939629, 24981860, 35831314]; ARID1B (BioGRID) [PMID 24981860]; ARID2 (IntAct/BioGRID) [PMID 24981860]; ATF1 (BioGRID) [PMID 29884807]; BCL7A (IntAct/BioGRID) [PMID 24981860, 28514442, 33961781]; BCL7C (IntAct/BioGRID) [PMID 24981860, 28514442, 33961781]; BHLHA15 (IntAct/BioGRID) [PMID 28514442, 33961781]; BICRA (BioGRID) [PMID 24981860]; BRD2 (BioGRID) [PMID 31753913]; BRD7 (IntAct/BioGRID) [PMID 24981860, 30940648, 35271311, 35831314]; BRD9 (BioGRID) [PMID 24981860]; CBX3 (BioGRID) [PMID 34079125]; CELSR2 (IntAct/HPRD) [PMID 16169070]; CHCHD10 (IntAct/BioGRID) [PMID 28514442, 33961781]; CHCHD2 (BioGRID) [PMID 33961781]; CLEC3A (IntAct/BioGRID) [PMID 28514442, 33961781]; DDX21 (BioGRID) [PMID 33961781]; DDX50 (BioGRID) [PMID 33961781]; DDX54 (BioGRID) [PMID 33961781].
PHF10 interacts with DPF1 (BioGRID) [PMID 24981860]; DPF2 (BioGRID) [PMID 24981860]; DPF3 (BioGRID) [PMID 24981860]; ELF1 (IntAct/BioGRID) [PMID 35140242]; ELF4 (IntAct/BioGRID) [PMID 35140242]; ETS1 (IntAct/BioGRID) [PMID 35140242]; EXOSC2 (IntAct/BioGRID) [PMID 24981860]; EXOSC4 (IntAct/BioGRID) [PMID 24981860]; EXOSC6 (IntAct/BioGRID) [PMID 24981860]; EXOSC9 (IntAct/BioGRID) [PMID 24981860]; FBL (IntAct/BioGRID) [PMID 28514442]; FEV (IntAct/BioGRID) [PMID 35140242]; FGFBP1 (BioGRID) [PMID 33961781]; FLI1 (BioGRID) [PMID 30962207]; FOXE3 (BioGRID) [PMID 33961781]; FUS (BioGRID) [PMID 29884807]; GAS2L2 (BioGRID) [PMID 33961781]; GATA4 (BioGRID) [PMID 35182466]; GNLY (BioGRID) [PMID 33961781]; H1-0 (BioGRID) [PMID 35271311]; H2AB2 (BioGRID) [PMID 33961781]; H2AB3 (BioGRID) [PMID 33961781]; H2AZ1 (BioGRID) [PMID 33961781, 35271311]; H2BC10 (BioGRID) [PMID 34079125]; H2BC18 (IntAct/BioGRID) [PMID 30021884].
PHF10 interacts with H2BC21 (BioGRID) [PMID 35271311]; H2BC4 (BioGRID) [PMID 34079125]; H2BC6 (BioGRID) [PMID 34079125]; H2BC7 (BioGRID) [PMID 34079125]; H2BC8 (BioGRID) [PMID 34079125]; H3C1 (BioGRID) [PMID 26527279]; H3C10 (BioGRID) [PMID 26527279]; H3C11 (BioGRID) [PMID 26527279]; H3C12 (BioGRID) [PMID 26527279]; H3C2 (BioGRID) [PMID 26527279]; H3C3 (BioGRID) [PMID 26527279]; H3C4 (BioGRID) [PMID 26527279]; H3C6 (BioGRID) [PMID 26527279]; H3C7 (BioGRID) [PMID 26527279]; H3C8 (BioGRID) [PMID 26527279]; HMGA1 (BioGRID) [PMID 35271311]; HNF4A (IntAct/BioGRID) [PMID 35140242]; HNRNPH1 (BioGRID) [PMID 26760575]; IRF1 (IntAct/BioGRID) [PMID 35140242]; KLF5 (IntAct/BioGRID) [PMID 35140242]; KPNA1 (BioGRID) [PMID 33961781]; KPNA2 (BioGRID) [PMID 33961781, 35271311]; KPNB1 (BioGRID) [PMID 35271311]; L3MBTL1 (IntAct/BioGRID) [PMID 28514442]; L3MBTL2 (IntAct/BioGRID/HPRD) [PMID 16189514, 25416956, 32296183].
PHF10 interacts with LHX1 (IntAct/BioGRID) [PMID 35140242]; LHX2 (IntAct/BioGRID) [PMID 35140242]; LHX3 (IntAct/BioGRID) [PMID 35140242]; LHX4 (IntAct/BioGRID) [PMID 35140242]; LHX6 (IntAct/BioGRID) [PMID 35140242]; LHX8 (IntAct/BioGRID) [PMID 35140242]; LIG4 (IntAct/BioGRID) [PMID 21988832]; LIN28A (IntAct) [PMID 34816099]; LMO3 (BioGRID) [PMID 33961781]; LUC7L (IntAct/BioGRID) [PMID 26186194, 28514442, 33961781]; MEPCE (BioGRID) [PMID 29845934]; MKI67 (IntAct/BioGRID) [PMID 26949251]; NEUROG3 (IntAct/BioGRID) [PMID 28514442]; NFKB1 (BioGRID) [PMID 22334708]; NHLH1 (IntAct/BioGRID) [PMID 35140242]; NOL9 (IntAct/BioGRID) [PMID 28514442]; NOLC1 (BioGRID) [PMID 33961781]; NOM1 (BioGRID) [PMID 33961781]; NOP56 (BioGRID) [PMID 34079125]; NUMA1 (BioGRID) [PMID 35271311]; NUP50 (IntAct/BioGRID) [PMID 26186194, 28514442, 33961781, 34079125]; NVL (BioGRID) [PMID 35271311]; OGT (BioGRID) [PMID 32994395]; PARP1 (BioGRID) [PMID 34079125, 35271311]; PAX6 (IntAct/BioGRID) [PMID 35140242].
PHF10 interacts with PBRM1 (IntAct/BioGRID) [PMID 24981860, 35271311]; PRM2 (BioGRID) [PMID 33961781]; PRMT5 (BioGRID) [PMID 35831314]; PSMB10 (BioGRID) [PMID 35271311]; RAF1 (BioGRID) [PMID 36244648]; RAN (BioGRID) [PMID 35271311]; RECQL4 (BioGRID) [PMID 29229926]; RELA (IntAct/BioGRID) [PMID 22334708]; RNASEH1 (BioGRID) [PMID 33961781]; RPL15 (BioGRID) [PMID 33961781]; RPL31 (BioGRID) [PMID 34079125]; RPL37 (BioGRID) [PMID 33961781]; RPS16 (BioGRID) [PMID 35271311]; RPS6 (BioGRID) [PMID 34079125]; RRP12 (BioGRID) [PMID 35271311]; SETDB1 (IntAct/BioGRID/HPRD) [PMID 16169070]; SMARCA2 (IntAct/BioGRID) [PMID 22334708, 22939629, 24981860, 31753913, 35831314]; SMARCA4 (IntAct/BioGRID) [PMID 22334708, 22939629, 24981860, 30962207, 31043422, 35271311 and 1 more]; SMARCB1 (IntAct/BioGRID) [PMID 22939629, 24981860, 30108113, 31759698, 33961781, 34591612 and 1 more]; SMARCC1 (IntAct/BioGRID) [PMID 22334708, 22939629, 24981860, 35271311, 35831314]; SMARCC2 (IntAct/BioGRID) [PMID 20305087, 22939629, 24981860, 28514442, 33961781, 35271311 and 1 more]; SMARCD1 (IntAct/BioGRID) [PMID 20305087, 22939629, 24981860, 26186194, 28514442, 33961781 and 2 more]; SMARCD2 (IntAct/BioGRID) [PMID 24981860, 35271311]; SMARCD3 (BioGRID) [PMID 24981860]; SMARCE1 (IntAct/BioGRID) [PMID 20305087, 22939629, 24981860, 26186194, 28514442, 33961781 and 2 more].
PHF10 interacts with SNRNP40 (BioGRID) [PMID 37689310]; SOX10 (IntAct/BioGRID) [PMID 35140242]; SOX17 (IntAct/BioGRID) [PMID 35140242]; SOX2 (IntAct/BioGRID) [PMID 35140242]; SOX9 (IntAct/BioGRID) [PMID 35140242]; SP7 (IntAct/BioGRID) [PMID 35140242]; SS18 (IntAct/BioGRID) [PMID 24981860, 26186194, 28514442, 33961781]; SS18L1 (BioGRID) [PMID 24981860]; SSRP1 (BioGRID) [PMID 35271311]; SSX2 (BioGRID) [PMID 24981860, 26186194, 28514442, 33961781]; SSX2B (BioGRID) [PMID 24981860, 26186194, 28514442, 33961781]; STAM2 (IntAct/BioGRID) [PMID 21988832]; STAU1 (BioGRID) [PMID 36232890]; STK11IP (BioGRID) [PMID 24981860]; STK32C (BioGRID) [PMID 35271311]; TEAD1 (IntAct/BioGRID) [PMID 35140242]; TERF2IP (BioGRID) [PMID 34079125]; TNP2 (BioGRID) [PMID 33961781]; TOP1 (BioGRID) [PMID 35271311]; TPX2 (BioGRID) [PMID 33961781]; TRIM26 (IntAct/BioGRID) [PMID 26496610]; UNC119 (IntAct/BioGRID/HPRD) [PMID 16169070]; UTP14A (IntAct/BioGRID/HPRD) [PMID 16169070]; VAV2 (IntAct/BioGRID) [PMID 18654987]; ZNF385C (BioGRID) [PMID 33961781].
PHF10 interacts with ZRANB1 (BioGRID) [PMID 35944360].
PHF10 is in a complex with ACTB (IntAct) [PMID 9843504, 9845365, 10884406, 11073988, 11790558, 12620226 and 5 more]; ACTL6A (IntAct/CORUM) [PMID 9843504, 9845365, 10884406, 11073988, 11790558, 12620226 and 6 more]; ACTL6B (IntAct) [PMID 9843504, 9845365, 10884406, 11073988, 11790558, 12620226 and 4 more]; ARID1A (IntAct/CORUM) [PMID 9843504, 9845365, 10884406, 11073988, 11790558, 12620226 and 5 more]; ARID1B (IntAct) [PMID 9843504, 9845365, 10884406, 11073988, 11790558, 12620226 and 5 more]; ARID2 (IntAct) [PMID 9843504, 9845365, 10884406, 11073988, 11790558, 12620226 and 4 more]; BCL7A (IntAct) [PMID 9843504, 9845365, 10884406, 11073988, 11790558, 12620226 and 4 more]; BCL7B (IntAct) [PMID 9843504, 9845365, 10884406, 11073988, 11790558, 12620226 and 4 more]; BCL7C (IntAct) [PMID 9843504, 9845365, 10884406, 11073988, 11790558, 12620226 and 4 more]; BRD7 (IntAct/CORUM) [PMID 9843504, 9845365, 10884406, 11073988, 11790558, 12620226 and 5 more]; DPF2 (IntAct) [PMID 9843504, 9845365, 10884406, 11073988, 11790558, 12620226 and 4 more]; PAG1 (CORUM) [PMID 21447565]; PBRM1 (IntAct) [PMID 9843504, 9845365, 10884406, 11073988, 11790558, 12620226 and 4 more]; PRMT5 (CORUM) [PMID 21447565]; SMARCA2 (IntAct/CORUM) [PMID 9843504, 9845365, 10884406, 11073988, 11790558, 12620226 and 6 more]; SMARCA4 (IntAct/CORUM) [PMID 9843504, 9845365, 10884406, 11073988, 11790558, 12620226 and 6 more]; SMARCB1 (IntAct) [PMID 9843504, 9845365, 10884406, 11073988, 11790558, 12620226 and 5 more]; SMARCC1 (IntAct/CORUM) [PMID 9843504, 9845365, 10884406, 11073988, 11790558, 12620226 and 6 more]; SMARCC2 (IntAct/CORUM) [PMID 9843504, 9845365, 10884406, 11073988, 11790558, 12620226 and 6 more]; SMARCD1 (IntAct/CORUM) [PMID 9843504, 9845365, 10884406, 11073988, 11790558, 12620226 and 6 more]; SMARCD2 (IntAct) [PMID 9843504, 9845365, 10884406, 11073988, 11790558, 12620226 and 4 more]; SMARCD3 (IntAct) [PMID 9843504, 9845365, 10884406, 11073988, 11790558, 12620226 and 5 more]; SMARCE1 (IntAct/CORUM) [PMID 9843504, 9845365, 10884406, 11073988, 11790558, 12620226 and 6 more].